luteinizing hormone secretion (GO:0032275)
Homo sapiens, miEAA, GO Annotations indirect mature

microRNAs (5):
- hsa-miR-128-3p
- hsa-miR-137-3p
- hsa-miR-1226-3p
- hsa-miR-206
- hsa-miR-22-3p
